microRNA set: positive regulation of cardiac vascular smooth muscle cell differentiation (GO:2000724)
Species: Homo sapiens
Database: miEAA, GO Annotations mature

microRNAs (2):
hsa-miR-1-3p, hsa-miR-145-5p
